GO term: skin epidermis development
Species: Caenorhabditis elegans
Database: Gene Ontology annotations
Description: The process whose specific outcome is the progression of the skin epidermis over time, from its formation to the mature structure.
Identifier: GO:0098773
Parent terms: is a epidermis development; is a epithelium development; part of skin development
Aspect: biological process
Evidence codes: IMP mutant phenotype

Genes annotated directly (1):
- tsp-15 (Tetraspanin-15): involved in, IMP PMID:15454573
